Set: Six3
Species: Mus musculus (genes given as human orthologs)
Database: Harmonizome dataset JASPAR Predicted Mouse Transcription Factor Targets 2025
Description: SIX homeobox 3. This gene encodes a member of the sine oculis homeobox transcription factor family. The encoded protein plays a role in eye development. Mutations in this gene have been associated with holoprosencephaly type 2. [provided by RefSeq, Oct 2009] (NCBI Entrez Gene Database, 6496)
Link: https://ncbi.nlm.nih.gov/gene/20473
Set type: transcription factor
Association: target gene-transcription factor associations predicted using known transcription factor binding site motifs
Measurement: association by computational motif search

Genes (1152):
PRAMEF7, VN1R5, SYCP3, FBXW12, OR5P2, ZNF34, DEFA6, KLK1, RBMY1D, MAGEA10, ALYREF, PRL, EIF1AY, CD300LF, OR8K3, H2AL3, KRTAP4-5, MRGPRX1, OR4C15, OR5B3, IFNA7, TAS2R14, OR2AG2, OR5AN1, SPOP,
MAGEB6, FAM9B, SERPINB9, PRSS2, OR4X2, OR8G5, OR2AJ1, HSD3B1, AADACL4, MSANTD5, OR7G1, OR4A16, SIRPB1, OR14C36, CLDN34, OAS1, OR8H3, SSX4B, ZNF780A, CLEC4C, KRTAP10-11, OR7E24, DPP9, GSTM1, MNDA,
S100A9, LY6S, SULT2A1, CYP3A5, TRIM5, TPGS1, OR10AG1, OR10A3, ZNF429, REG1B, DDX59-AS1, CCL21, OR8D1, ERVFRD-1, OR5D18, OR8K5, OR4B1, RDH16, SERPINB1, OR2A14, CDC5L, KRTAP13-3, OR2Y1, SERPINA3, CSTA,
OR8A1, OR7A17, IRGM, OR51V1, OR56B2, KLRB1, RNASE3, DEFB105B, OR5H15, OR2AK2, SPATA31H1, MS4A6A, OR4C16, ERMARD, DYNLT2, OR5L1, TESK1, OR14A2, KLRC1, OR5M9, OR10AD1, NLRP4, PABPN1, CLEC2D, CST9L,
CHIA, KRTAP4-3, OR4C45, H4C15, SPIN2B, OR5D14, PFKFB1, RPTOR, APOL3, OR5D3, UGT1A7, PNKD, OR5K4, H2BC13, CYP4F12, DNAH7, SPATA31F1, MRPL13, OR6B3, DEPTOR, OR51F1, OR3A1, NBDY, SERPINB3, CHD4,
OR11H4, OR4C12, RETNLB, OR2T5, OR4E1, NAT8, ZFP57, OR5AC2, SAP18, TRRAP, IL11RA, SRFBP1, DMTF1, RPLP2, VSIG1, SLC22A13, CD209, OR10W1, DDX47, PNMA6F, PPP1R21, SFT2D1, DEFB132, ANKRD44, IL34,
VN1R4, ZNF233, KIF4B, PLAC1, LOC107987479, PCDHGB5, SLC22A9, LCE5A, IL22, OR4F17, PXMP2, MX1, MTMR2, EIF4G1, GZMB, NUBP2, PCDHGB7, OR1A2, ST20-MTHFS, OR4L1, OR4D10, IWS1, NMUR2, TRIM26, CHGB,
PCDHB5, APBA2, GAL3ST3, PCDHGA5, OR7G2, SPINK5, EGFL7, SLCO1A2, QTGAL, OR5T2, DIRAS1, HLA-DMB, MRPL45, NUCB1, KRT5, KRT6C, TNFRSF10D, TCL1B, MGAT4D, GKN1, COL3A1, PRPH2, TTK, HBQ1, C5,
PER1, NCKAP1L, XRCC5, IL17F, NUDT16, SERPINA1, PUDP, BRINP3, TBCEL, ING4, IQGAP1, PLSCR1, OR11H7, TTR, RTP2, CES2, TLN2, THRB, CDK5R2, FCGR2C, TAB1, ACTL9, GNB3, DNAJB11, SERPINB6,
OR5AL1, RPS14, CES1, DNALI1, TFIP11, TMED5, DEFB4B, MYOZ1, PDE6C, PPP5C, TDRD12, LRP2, KRTAP8-1, OR2I1, COX5B, CLCA4, CLEC10A, CHCHD4, PAXX, OR8B3, OR52D1, EPHA2, EIF4E1B, OR9G4, SPMIP9,
PLD3, UCMA, OR5K3, SMIM29, SETD2, FCAMR, WNT9B, CCL8, GALNT6, MAP4K5, TRUB1, SLC23A3, INS, RNFT2, SPRING1, NLRP1, RIMBP3C, KLRD1, SPAM1, MTRF1, FMNL3, THOC2, POLR2I, GARIN4, OR56B1,
CHST7, VPS33A, RPN1, GPNMB, PGAP1, OR52I1, OR52N2, CNDP2, ARPC1B, AKR1B10, ZNF747, ACSM2B, MED6, SEPTIN6, ZNF845, DNAJB5, VWA5B2, EXTL1, ANKLE1, ZNF688, FAM185A, ANKRD22, CNOT11, KIF3C, H2AP,
CD200R1, CHCHD2, PAM16, CERS1, RNASE6, ZNF23, PTRH2, ARHGEF10L, OR5V1, BORCS7, SPAG7, DNAAF6, TMEM184A, PDPK1, OR8B8, CCL27, HAO2, FBLN2, ZBTB17, TRAM2, SPPL2A, LMNTD2, IBSP, ELL2, BPGM,
FPR2, PLA2G2E, NLRP14, PLPPR3, FBF1, UHRF1, XKR5, ENO1, TAF7L, MMAB, CASS4, TMED9, HSPB8, TEX38, OR56A3, RNF225, SERBP1, CIROZ, SECTM1, VPS72, TAS2R10, ARID3C, IFNAR1, IL24, IZUMO1,
SLC17A3, ASDURF, ROBO4, OR10X1, SELENOS, DCLK1, SH2D1B, GSTP1, TSC22D4, PITRM1, TBC1D12, TM4SF5, CILP, PIF1, TSPYL1, NXF2, DUSP29, BEX4, COL6A1, MMP1, SBDS, FAM110A, RNF11, LIF, BGLAP,
CMC4, DCTD, PSME1, PPP1CB, RNASE12, OR4C3, SMPD1, CCDC138, SNRNP35, LRRC10, UGDH, SRD5A1, CEBPZOS, TNK2, NPC1L1, ZNF334, MUC19, PP2D1, DPP7, LAMB3, FAIM, DNAAF4, TBCB, HEPACAM, LRRC30,
TMEM191B, CASP9, MMP12, GABRB3, AGA, NONO, SIAE, MROH9, SLC33A2, OR10S1, KCNE4, GFY, TXN2, AADACL2, DQX1, PTPN1, ATP5F1B, GLIPR1L1, P2RX6, BCL11B, METAP1D, SRPK3, DLGAP2, DHRS3, RGS3,
CD36, KAT8, ALDH4A1, ADRA1A, PNPLA2, CS, TMBIM1, PRELID3B, KRT8, PCDHB4, NUDT14, SLC38A1, TBCCD1, SLC11A1, ADGRG2, MAGEB18, IGFL4, LNP1, PDZK1IP1, SMIM30, DALRD3, TMEM140, MYF6, NPS, LPAR5,
CXXC1, RTL8C, ACSM5, TXNL4B, DHX38, TMEM39A, CTSK, RAMAC, SHOC1, NWD2, PROKR2, RIMKLB, PTGER2, DNAJC19, GPAT2, SLFN12L, CCDC59, PML, CTTNBP2, SERPINA2, CEP97, PASD1, RPL36AL, SNAP23, CYLC2,
SIMC1, AREG, DNAJC16, CLIC6, SPATC1L, AWAT2, RBMS2, CCL5, LMNTD1, ADCK1, PLPPR4, NAALADL2, DCUN1D1, FBN1, TPRG1, TIPIN, ATF3, KRTAP4-12, CHRNB3, CTRB1, C1QTNF1, KCNH8, RAB4A-AS1, SCAMP3, APOLD1,
MRPS34, MRPS25, TLR3, SGMS2, OR51B6, ANKRD42-DT, PCDHB12, RBM8A, RCAN1, MEPCE, ZCWPW1, PTCD1, CPSF4, ADGRF3, OLR1, ADAP2, IFIT3, PLPP1, SNRPB2, DPPA4, HSPB3, PRR14, ENOX2, WFDC12, DEPP1,
CAPZA1, TRIM63, SHB, ADAM11, GPHRA, GJA5, DNAH14, SOS1, CPXCR1, SPATA2L, NRP1, TICRR, LRRN4CL, SLC25A14, SLC28A1, RGS1, MYLIP, MBD3L5, CELA3A, USP8, ZNHIT2, C8B, SMYD5, GRIA1, ATP5F1D,
LBP, PEX6, ZNF609, SLAMF6, CACNA1C, KCNAB1, AP2B1, RMDN1, ITCH, CD53, ECI2, PSMA6, SEMA3E, TIFAB, HPS3, RAD21L1, FAM174B, CCKBR, FN3K, CYP2A7, STX11, ARHGEF7, MYRF, GRTP1, CNOT9,
DNAJC5, SLC15A5, NPY1R, DLC1, UQCRC1, BMP10, ACSM4, MCMDC2, ZNF831, MBTD1, UTP18, SCGB3A1, SCN10A, MAPK1IP1L, OR6C76, F2RL3, POMC, CSRP3, ANXA6, OR9I1, CHMP1A, CYP17A1, MUSK, AOC1, ATG4D,
KCNN4, CHMP6, SUPT20HL2, CKAP2L, DNM2, MAPRE2, SRSF1, LGALSL, PSMA5, TRAPPC9, ALDH3B2, SLC25A20, FUCA2, CD5, CRTC1, HEPHL1, CBY2, CCDC14, GGT5, FABP2, APCDD1, EXOC2, DCUN1D4, BAZ1A, TTLL1,
EFEMP1, TRMT61A, BNIP5, C1GALT1C1, SLC4A10, SLC9A7, CEP135, ARPC3, SLC60A2, TMEM143, ELFN1, BEST3, CDK2AP1, PNO1, PPIH, IGLON5, ZG16, RASSF10, TRIM6-TRIM34, TRABD, PRSS58, LHFPL3, GFI1B, KMT5B, MAP7,
SLC7A8, SIRT2, POMGNT2, CDH15, SLC25A41, GPR34, KCNK2, ZNF775, LAMTOR5, PCBP2, PIK3R2, RNF182, PRKCB, TAS2R40, MIB1, MORN3, LIPN, POU4F3, AMDHD2, UNC13D, THEM6, CDH17, OR8B12, FILIP1, SAMHD1,
H2BC18, CACNA2D4, BOLA3, SPIDR, RXRG, OR2A1, RAB33A, OTUD6A, CEMIP2, STAT6, LINC02268, NCF4, LYPLA2, ADAMTS13, RAB33B, OTUD5, CALHM4, ASB14, GBP4, AQP2, ZNF510, WNT2, HELQ, MRPS18C, HMG20B,
SMTN, FGD2, SOAT1, ODAM, CHEK2, RUBCNL, TEF, GATA1, LOC112694756, L3MBTL4, TNFRSF4, HLA-DOB, GOT1L1, TECTA, GPR141, RMI2, OR4C6, GPR119, SH3D19, GYS2, TMEM121, PRICKLE4, RRAGA, WDPCP, HS3ST1,
TTC23, TCHH, RBFOX3, ZNF395, GRK5, KIDINS220, RPL22, HYOU1, DYNLRB2, ENO4, HSPA12A, SACS, WASHC4, CCR6, FLII, ACTMAP, COX7A2L, CD47, CCDC146, WDR55, LHX3, PLPPR2, ASB17, OR8D2, BRINP2,
OLFM4, ZBTB14, SPTBN5, LIPE, GTF3A, TAS2R3, KBTBD12, PCDHB15, LAMTOR3, A4GNT, TIA1, GLRX3, KLK9, NPFF, GPR146, ASAH2, ALG14, ADAM28, OR5W2, KCNRG, UBQLNL, PCDHA4, CCDC150, CD34, S100A4,
PSTPIP2, IQCN, COPS3, SAA4, PMP22, RAPGEF1, SYT4, MCM3, VPREB1, SLC22A14, KLHL27, MAGEB2, SLC24A1, OR51D1, PRX, PRDM13, ANG, IL2, GPM6B, MVB12A, PAPPA2, INHBA, PRLH, DAPK3, PM20D1,
SUCO, PLP2, UBP1, AMTN, ZMYND11, MCHR1, CCL23, TRIM29, EPDR1, SOX17, OTOP1, MED15, SMARCD3, PIP4K2C, MSX2, LYPLA1, TMEM128, ELAC1, BSDC1, CLDN4, CNPY4, TAF6, INHBC, DNASE1, UBTFL1,
VTA1, CPLX3, EML2, REEP1, OR14J1, ADPGK, WNT3A, SNAPC1, FGR, AWAT1, PET117, KAT14, RASL10A, NIPSNAP1, CALCRL, ANKRD35, GADD45GIP1, GMFG, BBS9, CYGB, FAM228A, GNPTAB, DRAM1, ACOD1, GFRA4,
ASAP2, IFFO1, FNDC7, SPG7, MYL6B, MTPAP, SRI, PTPN20, OR2T7, TCEAL6, CFLAR, NAV2, GNG5B, COL25A1, CSTB, IFNL2, POU2AF1, OR10G9, ABCC4, SLC4A3, CISD1, CADPS2, DUSP10, INCA1, OR5M11,
LPAR4, ZNF561, URB1, NAA30, CARNS1, SMARCAD1, MRPL41, ERICH3, PDIA2, TXNDC8, GCNT1, DPYD, KRT4, SYNE3, KDM4C, IQCB1, NUP43, MOGS, PRR11, TERF1, PPM1F, CWF19L1, OSBPL1A, KLHDC10, OSBPL5,
ADAMTS18, NUTM2F, SYNJ2, ACTR8, ZRSR2, DTD1, TES, TAC3, MS4A18, ARMC12, METAP2, SLC22A5, GATB, ZNF365, RNASEH2A, CDH24, SLC7A13, SLK, RORA, NUDT13, CD37, ACOT4, TEKT3, ADAT3, TIMP1,
PXDN, PCDHB13, NOL6, VRTN, SERINC2, ADAMTSL3, APOL6, GRK3, ATP6V1A, ANKMY1, RAB6A, PGAM5, FAM209B, CHAMP1, CSRP1, MVP, KBTBD7, MRGBP, CXCR2, NR1H4, GTF3C2, RNF26, NAA38, CYB5D1, PIR,
ERH, HIPK4, FAM246A, PPY, KIRREL3, ZBP1, CELF3, PCDHGA3, FRMPD1, DCAF4L2, MRGPRG, ETNPPL, KIF6, PSMD9, ZFPM1, GTSF1, SLCO2B1, HTR2B, TMEM185A, ELMOD3, RETSAT, COIL, CPLANE1, PARVG, PRKRA,
NPPA, ACKR1, H2AX, CST3, MPHOSPH9, MTRFR, STX19, TMEM47, KCTD14, SPINK9, WNK3, TCTN1, RBBP8, GCGR, PUS10, SLC35G1, TESC, EPX, STMN1, TOR2A, RB1CC1, ANKRD6, TFE3, NCAPD2, PLD4,
SARNP, COMTD1, TMEM258, ZFYVE28, CFAP99, USH2A, TAS2R42, NOL12, OR2W3, INO80C, DUSP28, CTXN3, NTMT1, CLYBL, IFT43, PLEKHA2, CCM2, EPG5, STK4, UBE2C, ASIC4, OLFM2, EHHADH, LSAMP, CRNN,
ATAD3A, IQUB, TMEM242, BOP1, MAPK11, B3GAT3, SUFU, ATF7IP, C1R, PSMB2, CTAG1B, ZNF474, TGIF2, SPART, UQCRQ, GDF9, GDF6, SULT2B1, MLLT1, MTBP, ZSCAN5B, ABCD4, OR52R1, RAPGEF2, MACROH2A1,
ANXA7, SREBF1, PUS7, TAS2R13, CYP46A1, TNNT3, CLEC4M, MINDY3, NUP205, DEF8, MRPL20, YEATS2, CAPZA3, PLCZ1, MIF4GD, CALCR, ZNF7, SNRNP48, MYBPHL, TIMM44, HOMEZ, PATE3, SUN5, SPTY2D1, SPATA31A1,
UBE2G1, DSG4, RACGAP1, F2RL2, CTNNA3, OR6K3, QTRT1, UTP25, MCTS1, HHIPL2, ASPHD2, IDI1, SGK3, CD248, FAM110B, SMIM45, WIPF2, OLFM1, IL31RA, BAK1, SAMD3, ETF1, PLIN4, IRGC, SLC68A1,
PEX12, LUC7L, MRPS15, BBS4, OTOP3, CHST4, LPAR3, LAD1, ANKMY2, BYSL, MED20, SARAF, PRAM1, GRM5, OR6C70, DBX1, OVCH2, SNN, S100Z, SLC4A9, LDB2, TEX9, SF3B3, SCN11A, GCA,
DUSP2, TAS2R38, RIMS3, RTF2, KCNC1, SMIM47, ITFG2, LRTM1, ADGRA2, ACTBL2, NFIB, TMEM120A, RPS6KA5, LAMA4, ARX, GRINA, AGA-DT, TDRD9, FSHB, HS3ST3A1, TPM4, EMC2, MUC4, PLA2G2A, ENOX1,
KPNA6, TMEM200C
